KRT32 (Homo sapiens): relations recorded in curated interaction databases

KRT32 interacts with AGR2 (BioGRID) [PMID 30575818]; AKT1 (IntAct/BioGRID) [PMID 34591612]; AKT3 (IntAct/BioGRID) [PMID 34591612]; BLZF1 (BioGRID) [PMID 33961781]; CCDC102A (BioGRID) [PMID 33961781]; CCDC187 (BioGRID) [PMID 32296183]; CDC20 (IntAct/BioGRID) [PMID 17353931]; CDK12 (IntAct) [PMID 17353931]; CHD4 (BioGRID) [PMID 28977666]; DDX24 (BioGRID) [PMID 35864588]; EPPK1 (BioGRID) [PMID 33961781]; EPS15 (BioGRID) [PMID 19380743]; FHIP1A (IntAct) [PMID 34882091]; GAN (BioGRID) [PMID 33961781]; GATAD2A (IntAct/BioGRID) [PMID 32296183]; GRB2 (BioGRID) [PMID 19380743]; HEXIM1 (BioGRID) [PMID 29845934]; INA (BioGRID) [PMID 33961781]; KIFC3 (IntAct/BioGRID) [PMID 32296183]; KRT72 (IntAct/BioGRID) [PMID 32296183]; KRT80 (IntAct/BioGRID) [PMID 32296183]; KRT86 (IntAct/BioGRID) [PMID 32296183]; MCM2 (BioGRID) [PMID 25963833]; NEDD9 (IntAct/BioGRID) [PMID 32296183]; NEFM (BioGRID) [PMID 33961781].
KRT32 interacts with PPP2R2B (IntAct) [PMID 19156129]; TCHP (IntAct/BioGRID) [PMID 32296183]; THAP12 (BioGRID) [PMID 33961781]; TXLNA (BioGRID) [PMID 33961781]; TXLNG (BioGRID) [PMID 33961781]; UBASH3A (IntAct/BioGRID) [PMID 32296183]; WTAP (IntAct/BioGRID) [PMID 29507755].